Organism: Homo sapiens
Source: Harmonizome dataset CCLE Cell Line Gene Expression Profiles
Set type: cell line
Association: gene-cell line associations by differential expression of gene across cell lines
Measurement: gene expression by microarray

High expression (449):
LOC100506530, TAF9B, KLHL15, PRR14L, APOO, SCML2, ELAVL2, SHF, MMP16, CRHR2, SYNGR4, CPA1, TAS1R1, SLC25A14, TIMM8A, PIN4, HAUS7, ENY2, MAGEE1, OCRL, SUN1, GRIA4, CFAP36, POLA1, SLC18A3,
MAP7D2, MBTPS2, SCML1, ROR2, SMC1A, SNX13, SLC25A17, WASF3, C1QA, GRIPAP1, NEUROD4, ERCC6L, CENPO, HSD17B10, TCAM1P, AKAP5, KBTBD2, RBBP7, SLC35E4, PCSK1, ZYG11B, NEXMIF, PIGX, ESCO2, CHRNB4,
GABRG3, BTN1A1, CASD1, TMEM18, PGBD1, KRABD1, DCTN6, HDAC8, TSHZ1, MAD2L1, EIF1AX, ELOC, LAGE3, SUMO1, CENPI, LOC100506289, CAMK2N2, SEPTIN3, EIF2B3, IMPA1, GDAP1, CEP41, ZCCHC12, BEX1, GIP,
DDX25, WDCP, MTMR9, NAPB, PRPH, GNL2, MEIOC, C8orf76, ABHD5, ZWINT, GDI1, TMOD2, ADCYAP1, TMSB15B, ARL13B, RAB9B, GNL1, TEDC2, TRIM9, OPA1, PSMC3IP, HYAL4, INTS7, DSCC1, CCP110,
VBP1, TSR2, TMEM132C, HPRT1, STX1A, FRRS1L, NUDT21, DAND5, DCAF12L2, RFC5, TBC1D24, FOXRED2, DNAL1, NXT2, OLFM3, DYNLT1, HNRNPD, PDXP, SLC25A4, SPATA33, ETV1, PHF5A, CPNE9, CCNE2, CHRNA5,
SYAP1, PDHA1, UBQLN2, VDAC3, ZNF180, TPO, PJA1, WNK3, ZNF513, ROBO1, TNFRSF19, NEFL, PHF14, NDUFS1, PAQR3, RAB39A, ZNF706, MARCHF5, TP53I11, CHRNA3, TBC1D15, OLA1, WDR47, DNA2, INA,
ZNF620, CIB2, RBM12, CAMTA1, L3MBTL2, SUPT7L, CENPA, RP2, PQBP1, PTGR3, TCEAL2, ARMCX5-GPRASP2, KIF4A, MED30, SULT4A1, LRRC58, RBAK, FNDC5, NAP1L5, SYP, DYDC2, TLX1, CHAC2, TUSC3, TBC1D25,
SPC25, BBS7, CCDC181, SNAP25, NEUROD2, FGL1, CCN3, RLIM, TCF24, GTF2A1, GTSE1, RPP30, MED14, TIPRL, RPS19BP1, GPR12, NKAP, SHISA6, NUP58, CEP15, GPM6A, HTATSF1, MAP9, C11orf58, PAPOLB,
RIPPLY2, PLA2G12A, RIPPLY3, MAPK11, DPY30, PUS3, RMST, ERICH3, MAPRE3, MICU3, PHF21B, COQ10A, INSYN1, BRWD3, FSTL5, CABP7, HPCA, DDX1, CRYBA2, TENM1, TPPP, VPS37A, LRCH2, MRAP2, SERP2,
LINC01963, PGF, CLXN, AP3B2, DEPDC1, MTCL3, DYNC1LI1, LOC100506679, ATRX, NPTX1, CETN3, NPTX2, SNCB, CDKN2D, PDK3, HMX2, NUP62CL, ANO5, PAGR1, DNAJB5, NALF2, CHUK, BARX1, MTMR7, COXFA4,
TAGLN3, YIPF6, NABP2, TMEM198, PKNOX1, SNRPE, NDUFA6, B3GALNT1, NEUROD1, HECTD2, PDE10A, RP9, SYNDIG1, NEFH, RAB2B, SNU13, SCN3B, FGF12, SOX18, ALG13, MZT1, UQCRB, ACTL6B, RUNDC3B, FEN1,
MGC24103, RAPGEF5, MCPH1, MAGEA10, MTUS1, GET1, RBM11, LOC100507353, NKIRAS1, RBMX2, ARL3, CRIP3, TAF5, UQCC2, CLCN4, KLHL29, ZNF195, TRMU, PDZD11, LOC100506388, SACK1F, FOXR2, GTF2A2, PEMT, UBE2V2,
KLHL8, AZI2, SMC3, SYN1, FUNDC1, KCNS2, SCN1B, APBA2, RPS27A, FAM174A, RAB26, GAP43, MEA1, TPH2, PCDH8, C3orf70, TRMT6, FGD1, POU4F2, ZFX, FBLL1, MAP3K2, MRM2, CUL3, CAND2,
RTKN2, MTMR1, ZNF132, TMSB15A, LINC00242, CRNDE, CD1D, CKMT2, PON1, HDHD2, TRAPPC4, R3HCC1, DLL1, RRM2, ZYG11A, ULBP1, SIX6, UBE2D1, TIMM17B, MAPK8IP2, HDAC2, CDK5R1, CSRNP3, LIN7B, CEP19,
RRM1, RIOK1, CIAO2B, SRSF12, ARB2A, MED17, FBXL21P, PLAAT1, BNC2, ZBTB8B, PPP3CA, ZNF678, ARPP21, ZIC2, GPRIN3, CALM1, CBLN1, FBXO45, ALPK3, PHYHIPL, ANKRD54, CBX3, SCG2, TRO, OLFM1,
RANBP2, MEOX2, FAM13A, PAGE1, SHE, AFG3L1P, SOBP, WDR17, DTNA, OAZ1, SPIN3, LYPLA1, UPRT, KCNC2, RPA2, ZRSR2, EIF2B4, MATCAP2, PIMREG, CHN2, KLHL35, ZBBX, DLK1, SANBR, CAMK2B,
FSD1L, KCTD13, FYTTD1, PRKRA, GEN1, GDAP1L1, CDK5R2, BLTP3B, ADGRL2, ADSL, SLC8A2, SNX12, SCN4B, PRL, ZNF200, SLC4A1AP, PPIA, MTUS2, HOTAIR, UBE3A, KIF26B, NUDT10, ELAVL1, BMP5, POLR2K,
SNRNP27, GABRB3, ICA1L, CDKN2C, PPP1R3F, GLRX, MORF4L2, PDZD4, TPH1, FBXO9, PKIB, KHK, FAM221A, LHX2, SEC22C, NDN, HCCS, KCNB2, PRDX4, UBL7, POU2AF2, SLAIN2, RNF138, PHLDA2

Low expression (612):
MEF2D, CXCR6, TCF21, PNPLA1, PDE7B, ANGPTL1, SFT2D3, COL10A1, UBQLNL, RECQL5, TTC21A, SLC22A2, NGF, IDH1-AS1, CHI3L1, GUCY1B2, FXYD7, GRIK5, IGKC, NPY4R, WNT8B, IQCF2, USP36, MMP17, HGC6.3,
CBLIF, C10orf90, SLC17A2, LOC100506459, LOC100129034, SPOCK3, PCDHA6, SLC49A3, FOLR2, FLJ20712, RFPL2, F7, CYP4F8, AVIL, STT3A, DKFZP434J0226, KLHL31, RASGRF1, CRYGB, ELK4, NMUR1, ZDHHC6, REC114, OPRD1, CDX1,
AOC4P, TM4SF4, LOC100049716, TMEM212, IFNA6, SLC4A11, KRT25, LOC100505478, A1CF, PODN, TBX6, DCDC2B, CAPN11, KRT40, FATE1, INPPL1, BANF2, GPR65, IKZF1, DSCAM, CRYGD, FOXP4, NR0B2, SLC6A6, CD5,
THAP7-AS1, GH2, ACTL8, CCDC42, SCN7A, IL16, LOC100130691, CCL13, SRD5A2, PSPN, CPXM2, RGS13, SDS, LOC100507065, RAPGEF1, VNN1, APBB1IP, TNNI2, CLEC4E, H3C11, P2RX3, CYP2W1, HNF1B, TRIM63, LYL1,
SPMAP1, PBOV1, CFAP70, SEPTIN1, NOTCH1, LRRC4, NKAPL, CHRNA1, DNAH3, TMPRSS6, ADAMTSL4, NR2E3, PAPPA, SLC5A12, GPR132, FBN3, SPPL2B, DCST2, RARA, SIRT5, CWH43, FABP4, RETNLB, PLA2G4F, GPR20,
RWDD2B, SIGLECL1, ATP1B4, SMR3A, TAS2R10, ZNF846, CREB3L1, SPATA45, BIRC6, SPATS1, CASP5, H1-9P, C11orf86, AGPAT2, LTC4S, MYC, IGFN1, TRAV20, REDIC1, GAPT, L3MBTL1, RDH16, NMNAT1, FTHL17, RUNX1,
ARHGAP30, DCN, LOC401317, HMGA1P4, FBXL7, DCAF4L2, PDCD1, PRG2, LINC00317, LOC100130700, SEMA3E, ALPL, NXNL1, LOC100129935, TBX10, STAC3, TMEM248, FOXR1, COX7A2L, ANO3, ITPRID1, IL1A, ADGB, FMO5, SOSTDC1,
C5orf58, TMEM63A, SEMA3D, GLI2, ABCC6, PDE11A, GPR4, OPRPN, NNAT, SEMA3B, RSPO1, ZNF718, LOC100129104, OXLD1, LILRA2, IL24, PAK6-AS1, H2BC6, CACNG5, DNM1P46, PCDHB8, SPEM1, FAM228A, LOC286178, PLCZ1,
IL10, ADRA2B, OLFML2B, DMBX1, FAM178B, LOC100506319, ZFP36L2, RCE1, CIMIP4, VGLL2, SYNDIG1L, PTCRA, ARSL, KISS1, GMIP, ATF6, ECSCR, GIT1, SH3GL1P2, MORN1, C11orf16, DNAJB6, CD82, F2RL2, ZFY-AS1,
TEPSIN, ENPEP, OTOGL, DPH3P1, LOC100505853, SLC35F4, KCNJ15, SRCAP, ABI1, SPATA25, PEX13, SLC23A2, GSDMD, CNN2, FLRT2, FGL2, NFKBIB, FLJ35816, ZG16, PTGER2, SPPL2C, PRSS55, CLC, XGY2, DUS4L,
CCDC140, STAT2, C5orf46, TNFRSF14, IL22RA2, LOC100506368, TM9SF4, FGF1, KLK6, FYB2, ATP6V1G3, FGD5, ZC3H12A, ALAS2, SPATA1, SMOC2, PTPRJ, DNAJB13, FUT3, LARP4B, IGLV4-3, EFNA4, GAST, CMA1, TRIM78P,
CHI3L2, NXPE1, NCOR2, SENP2, SPATA32, TRIM29, TAPBP, MSH6, MDH2, MYOZ3, CRTC2, DES, TGIF2, SLC12A9, REG3A, LINC00475, WWTR1-AS1, SSUH2, VEPH1, LRRN1, LAMB4, TMPRSS4, ANXA2P1, FMO9P, GPR27,
KCNA5, TBKBP1, C4orf54, IL1R2, ABTB2, XAGE3, MYO9B, CYP2B6, LINC00458, TMEM79, SIRPG, SLC22A7, PAX9, GGTLC1, IHH, HDC, CEACAM4, HHIP, TMC5, C1QTNF7, MS4A8, TEX13A, CSTL1, LRRTM4, DIO2,
LILRB3, OR10J1, L1TD1, KERA, TFAP2B, WDR88, CLDN9, HBD, P3H2, MMP25, POFUT1, SLC12A1, ITGAM, MYORG, LOC286190, LOC100507670, MYO1A, TMEM196, MAP3K8, CACNA1C, MSANTD1, SAXO4, FRMPD4, MRO, TASL,
FBH1, PFKL, KRT32, H2BC3, SOX8, C20orf181, BMF, WNT7B, CTSW, TNS1, TEKT5, HTR4, ZNF781, TSPO2, SSX1, ARSI, NPAS3, IGLV3-25, DNAI7, INSL5, COL6A6, DCAF12L1, ERMAP, L3HYPDH, TRIM50,
HCK, POU1F1, PRR18, FGF17, GTSF1, PHETA1, FARS2, IMMP2L, LINC00347, NFE2, NAGLU, TLR8-AS1, MYO1F, FABP1, ITGBL1, LINC00184, SSR4P1, MYH8, RHBG, SULT1C2, GIGYF2, HRC, TACR1, LRRC32, MOV10L1,
CAPNS1, CLDND2, ZMIZ2, ALPK1, EFCAB5, OLR1, GJD4, NUP210L, SLITRK2, SLC37A2, CERS3, B3GNT9, CD68, MAN2C1, SIGLEC9, HOXA7, SLC6A20, ANXA2P3, TDO2, TRMT9B, AURKC, EFCC1, C8A, WDR87, KRTAP1-3,
CST7, FCRLA, SSMEM1, PSCA, SLC12A4, MEP1B, SLCO2A1, CD74, IL6R, PNCK, PEX11G, PDXK, FAM90A1, TLR1, WDR37, NR1D1, EDEM2, SOX21, B4GALNT3, CCDC198, RRBP1, KCND3, FAM225A, GIGYF1, STUM,
FGFBP2, CCNY, MIDEAS, SMAD3, GPR45, AHNAK, GTPBP6, NAT8, DAZL, AHSG, LOC284950, LOC100506558, FREM1, KCTD4, LOC100505718, WSCD2, FKBP6, MSLN, HAPLN1, DQX1, TSACC, F13A1, PLA2G12B, LENG9, GOT1L1,
QTGAL, PTGIS, HPDL, PTPN22, ABI3, SFT2D1, CACNG4, SMCHD1, VAV2, SLC25A18, NBEAL2, IRS4, SUSD3, COMT, SOS1, ZDHHC19, CFAP73, LINC00092, CCN5, IL13, LOC338963, CAPN3, EVI2A, CCL5, LOC100506813,
CFAP97D1, CFI, KCTD1, TAS2R40, ADAM8, DRD1, BEST1, S100A9, NOL8, IL21R, CA3, LINC01549, ANAPC2, LOC200772, SBNO2, BCL2L15, TMEM41A, SFT2D2, GAS1, LOC100133039, LAMA2, TRIML2, ATP8B5P, SYNGAP1, CAMP,
FOXS1, FRZB, COL28A1, SHCBP1L, ACMSD, LOC100130992, MMP14, GPR25, DNAH10, TM6SF2, KRT4, ADAM12, CIMAP2, ABCG4, ZDHHC3, SIX5, CNOT11, BRINP2, RNLS, CPXCR1, LCA5L, NUBPL, LOC100506790, CROCC, ITPR2,
TMEM132B, SCNN1A, DPEP3, PEAK1, ADIRF, COL1A1, CDH6, IL18RAP, LYZL4, CLDN14, SMCR5, P4HA3, CELA2B, PCSK2, ERMARD, GPR22, KLHL26, GRK1, KRTAP9-9, CUX2, CYLC1, PIK3IP1, CNBD1, CR1, FIBIN,
PARP15, CDHR5, LILRA3, LRGUK, GRIP2, TRPC5, AQP7, GABRG2, KRT24, LRP1, PATL2, REST, FURIN, GRM8, MECR, LOC100128751, LRP2, SMIM2-AS1, ZBTB7B, C1S, TRPV6, LOC400548, SLC22A1, SH3RF2, MYH7,
KYAT3, ACHE, CD300LD-AS1, TRAV39, KRT81, PAFAH2, CTDSP1, LRRC70, FAM209A, TLR7, H2BC8, MFAP5

Gene set: NCIH1155
